# TEF (TEF transcription factor, PAR bZIP family member)

Organism: Homo sapiens
Source: ChEA3 tissue library, fibroblast
Content: genes co-expressed with the factor in samples of this tissue

Co-expressed genes (300):
FKBP8, ATP8B2, CNOT12, ZBTB7B, PPP1R9B, ATXN7L3, THRA, LAMB2, NFE2L1, ARAP1, DLST, ZBTB47, RXRA, ZBTB4, CDC42BPB, HDAC5, MRC2, TMEM250, RAB11FIP5, NUCB1, PLXNA1, AP2A1, NDST1, PKD1, WDTC1,
ZBTB22, WDR82, CTSZ, ADD1, KIRREL1, UBXN6, FKBP10, BLTP2, ABL1, EHBP1L1, PKN1, EXOC7, LAMP1, EVC, ANXA6, CD99L2, ZSWIM8, NUMA1, MPRIP, ADGRA2, ARHGAP35, NBR1, ZC3H7B, PLEKHM2, ABCA2,
TRAF7, SBF1, ARHGEF11, USF2, CLSTN1, DNAJB2, MLLT1, PIP4K2B, ST6GALNAC6, USP20, RAB11FIP3, GNA11, EVI5L, LRP1, FBLN2, CYTH3, CIC, MAPKAPK2, AKT1, MAP7D1, RP11-958N24.1, TAOK2, CTDSP2, TBKBP1, CTDSP1,
CEP170B, TNRC18, BTBD2, SLC38A10, RAD23B, MEGF8, COL6A2, RAB35, FAM168A, TFE3, ARHGEF2, PEX5, MINK1, RXRB, ADCY7, PLXND1, FAM168B, SKI, ABR, CERCAM, NIBAN2, CD81, AP2A2, ARHGEF25, LRP3,
APP, CTIF, PLXNB2, RAPGEF1, KHNYN, DLG4, ERGIC1, TBC1D9B, DVL1, SELENON, GNAI2, ORMDL3, PKD1P1, LZTS2, SNX19, TIMP2, MLLT6, ERF, MGAT4B, APH1A, TRIM8, HSPG2, COL1A2, ZER1, COL16A1,
SNX33, GNB1, ATRN, TBC1D2B, PACS1, OSBPL5, GPR107, PTPA, MAN2B1, AKT2, CHPF2, SRC, GRINA, TLE5, SBNO2, MMP14, PI4KA, PIK3R2, ISLR, EMILIN1, PIP5K1C, CALM3, LAMA4, RP11-1212A22.1, METRNL,
SUPT5H, ZNF358, CHD3, GBF1, NAGLU, CMTR1, MXRA7, BCL9L, ESYT2, CLIP2, SETD7, HDLBP, KCTD2, PTK7, FZR1, NELFB, VPS26B, DENND5A, PDGFRB, UBTF, UBE3C, LRP10, SH3BP5L, SDF4, NFIX,
PLEKHO2, ISY1-RAB43, SPTAN1, SMG5, TMEM119, MMP2, TMEM129, VASN, USP19, RGP1, RALGDS, WIZ, CENPB, PAM, KANK2, GRAMD4, TMEM259, MEF2D, CBX7, TMEM240, YAP1, PPP1R18, RARA, FOXO4, DAB2IP,
EXT2, CSNK1G2, C15orf62, NSMF, SLC12A4, PCDHGA12, MBTPS1, NADK, ZNF512B, H6PD, DIRAS1, SLC35E2B, ZHX3, ST3GAL4, ADAMTSL1, RUSF1, WDR81, RASA3, COL6A1, ARHGAP23, JDP2, CUL7, POFUT2, ZNF646, ZCCHC24,
HNRNPUL2-BSCL2, PIEZO1, LEMD2, MAST2, LOXL1, SEC61A1, BACE1, B3GNT9, LYNX1, APLP2, EEF2, UPF1, DMPK, UBE2Z, INTS1, GRK2, PTPRM, SH3GLB2, SCAF1, HIRA, FYN, STRN4, TXNDC5, ARHGEF10L, MYO1C,
GIPC1, SH3PXD2B, MYO18A, CCNY, CD151, MAN1B1, INPPL1, LDB1, DVL3, CUEDC1, ZNF777, HDAC7, PGAP6, ATF6B, TMEM127, CICP14, LTBP3, KIFC2, GALNT2, RBM15B, CYBRD1, MTSS2, ARHGEF40, NOTCH2, TBC1D16,
GANAB, ZNF865, MIB2, TRAK1, LTBP2, MXRA8, KDM5C, PRX, TOM1L2, PPP6R2, FAM20B, PINK1, SLC4A2, LLGL1, EXOC4, CALCOCO1, ADAM15, B4GALT2, SNPH, USP35, MAP3K3, PHF1, DGCR2, CARM1, PNPLA6
